DISC1FP1 (Homo sapiens): relations recorded in curated interaction databases

DISC1FP1 interacts with TRIM25 (BioGRID) [PMID 29117863].